# imidazoleglycerol-phosphate dehydratase activity

Organism: Schizosaccharomyces pombe
Source: Gene Ontology annotations
Aspect: molecular function
Evidence codes: IBA biological aspect of ancestor; IEA electronic annotation

Catalysis of the reaction: D-erythro-1-(imidazol-4-yl)glycerol 3-phosphate = 3-(imidazol-4-yl)-2-oxopropyl phosphate + H2O.

Genes annotated directly (1):
- his5 (imidazoleglycerol-phosphate dehydratase His5): enables, IEA; IBA

Identifier: GO:0004424
Synonyms: imidazoleglycerol phosphate dehydratase activity
Parent terms: is a hydro-lyase activity
